# epidermal growth factor receptor signaling pathway (GO:0007173)

Organism: Danio rerio
Source: FishEnrichr library GO Biological Process 2018
Set type: genes annotated to a Gene Ontology biological process

Genes (12):
areg, btc, epgn, garem1, hbegfa, hbegfb, ptk2ab, ptk2ba, ptk2bb, si:ch211-167j9, src, tgfa
